GOBP_METHYLATION
Homo sapiens, MSigDB 2026.2.Hs, GO biological process

methylation

Exact source: GO:0032259

Members (119):
AKT1, ALKBH8, ANTKMT, AS3MT, ASMT, ASPSCR1, ATPSCKMT, BCDIN3D, BUD23, COMT, COQ5, CSKMT, CYP1A2, DALRD3, DIMT1, EEF2KMT, EHMT1, EHMT2, EMG1, ETF1, FBL, FBLL1, FDXACB1, FTSJ1, FTSJ3,
GSPT1, GTPBP3, HEMK2, HENMT1, HNMT, HSD17B10, INMT, KMT5A, LARP7, LCMT1, LCMT2, LSM10, LSM11, MEPCE, METTL1, METTL14, METTL15, METTL15P1, METTL18, METTL2A, METTL2B, METTL3, METTL5, METTL6, METTL8,
MRM1, MRM2, MRM3, MTR, NDUFAF7, NNMT, NOP2, NOP56, NOP58, NSUN2, NSUN3, NSUN4, NSUN5, NSUN6, NTMT1, PRDM12, PRMT5, RAB6A, RAMAC, RAMACL, RBM15, RBM15B, RNMT, SARS1, SETD2,
SETD6, SETD7, SLC25A26, SMYD2, SNRPB, SNRPD1, SNRPD2, SNRPD3, SNRPE, SNRPF, SNRPG, SNU13, SPOUT1, TARBP1, TFB1M, TFB2M, TGS1, THADA, THUMPD2, THUMPD3, TPMT, TRDMT1, TRMO, TRMT1, TRMT10A,
TRMT10B, TRMT10C, TRMT11, TRMT112, TRMT13, TRMT1L, TRMT44, TRMT5, TRMT6, TRMT61A, TRMT61B, TRMT9B, TYW2, TYW3, VCP, VCPKMT, WDR4, WDR6, ZCCHC4
